Disease: myopathy
Species: Drosophila melanogaster
Database: Alliance of Genome Resources disease annotations
Description: A muscular disease in which the muscle fibers do not function resulting in muscular weakness.
Identifier: DOID:423
Synonyms: Myopathic Condition; Myopathic Conditions; Myopathies
Parent terms: is a muscle tissue disease
Child terms with annotated genes: X-linked myopathy with excessive autophagy (2); myoglobinuria (4); myofibrillar myopathy (18); King Denborough syndrome (1); congenital myopathy (63); myopathy with extrapyramidal signs (1); myositis (37); mitochondrial myopathy (56); muscular atrophy (49); Tubular Aggregate Myopathies (2); Myopathy with myalgia, increased serum creatine kinase, and with or without episodic rhabdomyolysis (1); myopathy of extraocular muscle (1); muscular dystrophy (109)
Evidence codes: IEA electronic annotation

Associated genes (38):
- Act88F (Actin 88F): implicated, CEA (Act88F<6>|P{Act88F.I136M}unspecified) PMID:23294764; CEA (Act88F<6>|P{Act88F.V163L}unspecified) PMID:23294764; CEA (Act88F<6>|P{Act88F.D292V}unspecified) PMID:23294764; 6 more
- AMPdeam (AMP deaminase): implicated via orthology, IEA based on AMPD1 (Hsa)
- bmm (brummer): implicated via orthology, IEA based on PNPLA2 (Hsa)
- CG10116 (uncharacterized protein): implicated via orthology, IEA based on LPL (Hsa)
- CG10163 (uncharacterized protein): implicated via orthology, IEA based on LPL (Hsa)
- CG13282 (uncharacterized protein): implicated via orthology, IEA based on LPL (Hsa)
- CG17486 (uncharacterized protein): implicated via orthology, IEA based on Asnsd1 (Mmu)
- CG18258 (uncharacterized protein): implicated via orthology, IEA based on LPL (Hsa)
- CG18641 (uncharacterized protein): implicated via orthology, IEA based on LPL (Hsa)
- CG34448 (uncharacterized protein): implicated via orthology, IEA based on LPL (Hsa)
- CG5162 (uncharacterized protein): implicated via orthology, IEA based on LPL (Hsa)
- CG5665 (uncharacterized protein): implicated via orthology, IEA based on LPL (Hsa)
- CG6431 (uncharacterized protein): implicated via orthology, IEA based on LPL (Hsa)
- cher (cheerio): implicated, CEA (TI{TI}cher<ΔIg14-22.mGFP6>) PMID:38905299; CEA (TI{TI}cher<ΔIg18-19.mGFP6>) PMID:38905299; CEA (cher<EPSΔ5>) PMID:28732005; 21 more
- chic (chickadee): implicated, CEA (P{UAS-chic.J}unspecified) PMID:26956799
- ClC-a (Chloride channel-a): implicated, CEA (P{TRiP.HMC03566}unspecified) PMID:36428957
- cocoon (cocoon): implicated via orthology, IEA based on TARDBP (Hsa)
- Col4a1 (Collagen type IV alpha 1): implicated, CEA (Col4a1<DTS-L3>) PMID:22037604
- dob (doppelganger von brummer): implicated via orthology, IEA based on PNPLA2 (Hsa)
- drpr (draper): implicated, CEA (drpr<Δ5>) PMID:25111228; CEA (P{GD14423}unspecified) PMID:25111228 | implicated via orthology, IEA based on megf10 (Dre)
- glob1 (globin 1): implicated via orthology, IEA based on MB (Hsa)
- GM130 (Golgi matrix protein 130 kD): implicated via orthology, IEA based on GOLGA2 (Hsa)
- Hmgcr (HMG Coenzyme A reductase): implicated, CEA (P{TRiP.HMC03053}unspecified) PMID:36428957
- Lam (Lamin): implicated, CEA (P{KK102399}unspecified) PMID:31225490; CEA (Lam<A25>) PMID:14617811; CEA (Lam<A25>) PMID:26725200; 4 more
- LamC (Lamin C): implicated, CEA (P{UAS-LamC.G489V}unspecified) PMID:22186027; CEA (P{UAS-LamC.N496I}unspecified) PMID:22186027; CEA (P{UAS-LamC.V528P}unspecified) PMID:22186027; 1 more
- Mhc (Myosin heavy chain): implicated, CEA (M{Act88F-Mhc.IFI.R368H.6His}unspecified) PMID:35269675; CEA (Mhc<1>|P{Mhc.R368H}unspecified) PMID:35269675; CEA (Mhc<7>) PMID:25583313; 3 more
- MnM (myomesin and myosin binding protein): implicated via orthology, IEA based on MYBPC3 (Hsa), mybpc2b (Dre)
- Mp (Multiplexin): implicated, CEA (PBac{WH}Mp<f07253>) PMID:23454281
- mtm (myotubularin): implicated, CEA (P{UAS-mtm.RNAi.V}unspecified) PMID:21347281
- Rpt6 (Regulatory particle triple-A ATPase 6): implicated via orthology, IEA based on RPT6 (Sce)
- Rpt6R (Regulatory particle triple-A ATPase 6-related): implicated via orthology, IEA based on RPT6 (Sce)
- SERCA (Sarco/endoplasmic reticulum Ca(2+)-ATPase): marker via orthology, IEA based on Atp2a1 (Rno)
- shi (shibire): implicated via orthology, IEA based on Dnm2 (Mmu)
- sls (sallimus): implicated, CEA (P{lacW}sls<j1D7>|cher<EPSΔ5>) PMID:28732005; CEA (P{lacW}sls<j1D7>|cher<sko>) PMID:28732005; CEA (Df(3R)Exel6176|P{PTT-un}sls<ZCL2144>) PMID:28732005; 1 more
- TBPH (TAR DNA-binding protein-43 homolog): implicated via orthology, IEA based on TARDBP (Hsa)
- Tm1 (Tropomyosin 1): implicated via orthology, IEA based on TPM2 (Hsa)
- Tm2 (Tropomyosin 2): implicated via orthology, IEA based on TPM2 (Hsa)
- Zasp52 (Z band alternatively spliced PDZ-motif protein 52): implicated via orthology, IEA based on alp-1 (Cel)

Shown not to apply (3):
- sls : not implicated, CEA (P{lacW}sls<j1D7>|cher<Q1042X>) PMID:28732005; CEA (P{PTT-un}sls<ZCL2144>|PBac{681.P.FSVS-1}cher<CPTI001403>) PMID:28732005
- Act88F : not implicated, CEA (cher<sko>|Act88F<6>) PMID:28732005
- cher : not implicated, CEA (P{lacW}sls<j1D7>|cher<Q1042X>) PMID:28732005; CEA (cher<sko>|Act88F<6>) PMID:28732005; CEA (PBac{ScarlessHD-DsRed}cher<V1865L.STOP>) PMID:36066120; 4 more

Further genes annotated to more specific terms (267):
CNBP, Opa1, TER94, CG3021, eya, Snmp1, Flad2, mt:ND1, FRG1, mbl, CG5001, Mhcl, tomboy20, AnxB11, GlyT, Scgalpha, Snmp2, Actn, CG6938, Dif, EDTP, CG31007, CG15483, Chchd2, CG5969,
RyR, srl, MAN1, Mtap, CG15651, l(2)efl, gsb-n, mst, CG42673, Cont, nau, Dh44-R1, ValRS-m, Ptx1, Lpin, Hsp23, mt:ND3, foxo, RnrS, Scgbeta, Bet1, Act87E, CG9784, Msp300, stv,
mfas, kar, Scgdelta, stck, CG7506, CG11710, Nos, sima, SF2, TyrRS-m, IKKbeta, hook, CG31229, prd, PolG2, Hsp22, Orai, Tehao, CalpB, Pabp2, Hsp67Bc, Mlc2, wb, fabp, ste24b,
gry, Svil, CG6873, mew, ste24c, IscU, bru2, Pfk, CG42359, Tnpo-SR, Trxr2, CG42376, CG30100, Dark, rnh1, achi, mt:CoIII, Alr, CG13133, Fbxl4, Timp, baf, Top3alpha, CG12147, Rilpl,
AlaRS-m, Ak1, Stacl, mt:ND5, Appl, Drip, DnaJ-1, Six4, vis, COX6B, Hrb98DE, iPLA2-VIA, S6k, gsb, Dyb, Ras85D, Pyroxd1, bt, sqd, Fmr1, Gmppb, CycG, Ccn, gammaTub23C, Scox,
Eglp1, MICU1, CG5026, Syn1, Stim, robo1, Dpm3, AlaRS, Fis1, rt, Flad1, cact, mtDNA-helicase, ScsbetaA, ref(2)P, Hil, Tengl1, TFAM, Pus1, Fdx1, kermit, ATP7, Tmem43, CG6805, arr,
Pglym87, Mrm2, Mtmr6, mt:ATPase6, Dg, Ca-alpha1D, CG13018, Cox11, slbo, CtsL1, bru1, Hsp83, CG32281, Ctns, Snup, homer, up, mEFTs, sktl, unc-45, tsr, DCX-EMAP, eIF2Bepsilon, Synd, Tom20,
bves, CG2887, rumi, alpha-Catr, Drp1, ste24a, CG11658, robo3, STUB1, Mlc-c, SdhB, Rbfox1, Syn2, dpp, Dna2, Hsp26, SdhBL, blw, CkIalpha, CG2201, klar, CG4461, CG3253, Dys, Ser,
Trxr1, CG31115, Hrb87F, Eglp4, Marf, CtsL4, CalpA, CG3803, shot, Cat, CG31008, mrj, Tim23, tn, CG3632, dnk, Pglym78, Hsf, mTor, sesB, Spn28Dc, kug, Sod2, Membrin, jp,
msi, CG7573, TORIP, AIF, Nedd4, bib, Dhc64C, Cox10, CG31139, RnrL, slo, tw, robo2, Hmgs, Arp53D, Hsp67Ba, Tl, PolG1, bru3, CatB, Tengl3, fzo, levy, ValRS, Ant2,
Amph, Rbp6, mfr, CG7059, para, CG1812, CG34355, Tengl4, Tengl2, Hr96, myo, knk, sli, CG13001, Toll-9, Eglp2, Hacd1
